Disease: neurodevelopmental disorder with thin corpus callosum, hypotonia, and absent language
Species: Danio rerio
Database: Alliance of Genome Resources disease annotations
Description: An autosomal recessive intellectual developmental disorder characterized by microcephaly, thinning of the corpus callosum, intellectual disability, hypotonia, and spasticity that has material basis in homozygous or compound heterozygous mutation in the EEF1D gene on chromosome 8q24.
Identifier: DOID:0070819
Synonyms: NEDTCHAL
Parent terms: is a autosomal recessive intellectual developmental disorder; is a Muscle Hypotonia; is a language disorder
Evidence codes: IEA electronic annotation

Associated genes (2):
- eef1da (eukaryotic translation elongation factor 1 delta a (guanine nucleotide exchange protein)): implicated via orthology, IEA based on EEF1D (Hsa)
- eef1db (eukaryotic translation elongation factor 1 delta b (guanine nucleotide exchange protein)): implicated via orthology, IEA based on EEF1D (Hsa)
